endocytic recycling
Rattus norvegicus, Gene Ontology annotations

The directed movement of membrane-bounded vesicles from endosomes back to the plasma membrane, a trafficking pathway that promotes the recycling of internalized transmembrane proteins.

Identifier: GO:0032456
Synonyms: retrograde transport, endosome to plasma membrane
Parent terms: is a endosomal transport; is a vesicle-mediated transport to the plasma membrane
Child terms with annotated genes: slow endocytic recycling (2); endosome to plasma membrane protein transport (21)
Aspect: biological process
Evidence codes: IBA biological aspect of ancestor; IDA direct assay; IEA electronic annotation; IEP expression pattern; IMP mutant phenotype; ISO sequence orthology; ISS sequence or structural similarity

Genes annotated directly (21):
- Slc18a2 (solute carrier family 18 member A2): involved in, IEP PMID:20534840
- Vps29 (VPS29 retromer complex component): involved in, ISS; IEA; ISO
- Epg5 (ectopic P-granules 5 autophagy tethering factor): acts upstream of or within, ISO
- Stx6 (syntaxin 6): acts upstream of or within, ISO | involved in, IDA PMID:30962439; ISO
- Coro1a (coronin 1A): acts upstream of or within, ISO
- Micall2 (MICAL-like 2): acts upstream of or within, ISO | involved in, ISS; IBA; ISO
- Stx12 (syntaxin 12): involved in, IDA PMID:30962439
- Vps50 (VPS50 subunit of EARP/GARPII complex): acts upstream of or within, ISO | involved in, IEA; ISS; IBA; ISO
- Arf6 (ARF GTPase 6): involved in, IDA PMID:26446845; IEA; ISO
- Fcgr2b (Fc gamma receptor 2B): involved in, IDA PMID:17680646
- Eps15 (epidermal growth factor receptor pathway substrate 15): involved in, IMP PMID:21832070
- Ccdc93 (CCC complex scaffolding subunit CCDC93): involved in, ISS; IEA; ISO
- Dennd1c (DENN domain containing 1C): involved in, IBA; IEA
- Rab14 (RAB14, member RAS oncogene family): involved in, IEA; ISS; ISO
- Rab11b (RAB11B, member RAS oncogene family): involved in, ISS; ISO
- Vps26a (VPS26 retromer complex component A): involved in, ISS; ISO
- Acap2 (ArfGAP with coiled-coil, ankyrin repeat and PH domains 2): involved in, IMP PMID:23572513
- Sec13 (SEC13, nuclear pore and COPII component): involved in, ISS
- Eipr1 (EARP complex and GARP complex interacting protein 1): involved in, IMP PMID:3172165
- Vps35l (VPS35 endosomal protein sorting factor like): involved in, IEA; ISS; IBA; ISO
- Gga3 (golgi associated, gamma adaptin ear containing, ARF binding protein 3): involved in, IDA PMID:26446845

Genes annotated directly: involved in, ISO (17):
Bltp1, Cmtm6, Dync1li1, Entr1, Entr1l1, Entr1l2, Entr1l3, Myo1d, Nme4, Rab10, Rab11fip3, Vamp4, Vps26c, Vps35, Vps39, Vti1a, Washc2c

Genes annotated directly: involved in, IBA (11):
Ehbp1, Ehbp1l1, Hgs, Rab11fip4, Rab12, Rab35, Rab8b, Snx3, Snx7, Vps54, Wipf3

Genes annotated directly: involved in, ISS; IBA; ISO (5):
Ehd3 Micall1 Rab13 Snx17 Snx27

Genes annotated directly: involved in, IEA; ISO (12):
- Ankrd27 (ankyrin repeat domain 27)
- Ankrd50 (ankyrin repeat domain 50)
- Dennd1a (DENN domain containing 1A)
- Dennd1b (DENN domain containing 1B)
- Dnajc13 (DnaJ heat shock protein family (Hsp40) member C13)
- Rab11a (RAB11a, member RAS oncogene family)
- Sec16a (SEC16 homolog A, endoplasmic reticulum export factor)
- Sec23a (SEC23 A, COPII component)
- Snf8 (SNF8 subunit of ESCRT-II)
- Snx4 (sorting nexin 4)
- Stx16 (syntaxin 16)
- Vps53 (VPS53 subunit of GARP complex)

Genes annotated directly: involved in, ISS; IBA; IEA; ISO (4):
- Ccdc22 (CCC complex scaffolding subunit CCDC22)
- Ehd1 (EH-domain containing 1)
- Ehd2 (EH-domain containing 2)
- Vps52 (VPS52 subunit of GARP complex)

Genes annotated directly: involved in, IBA; ISO (4):
Arl4c Ptpn23 Rab8a Washc1

Genes annotated directly: involved in, IBA; IEA; ISO (4):
- Ehd4 (EH-domain containing 4)
- Lmtk2 (lemur tyrosine kinase 2)
- Rab17 (RAB17, member RAS oncogene family)
- Vps51 (VPS51 subunit of GARP complex)

Further genes annotated to more specific terms (16):
Nsg1 Trarg1 Sorl1 Atp6ap1 Stx11 Lrrc1 Vps13b Erbin Scrib Grip2 Grip1 Rab7a Lrrc7 Myo5b Scarb2 Snap23
